Set: cytoplasm (part 2 of 2)
Species: Homo sapiens
Database: Harmonizome dataset LOCATE Predicted Protein Localization Annotations
Description: All of the contents of a cell excluding the plasma membrane and nucleus, but including other subcellular structures. (Gene Ontology, GO_0005737)
Link: http://locate.imb.uq.edu.au/searchpages/HumanGO:0005737.shtml
Set type: cellular component
Association: protein-cellular component associations by sequence similarity to localization sequences
Measurement: association by computational motif search

Genes, continued:
SYT12, ABHD2, TUFT1, TAGAP, SLC43A2, ZNF92, CTPS2, PRELID3B, EDC3, CHMP6, STARD7, RRAS2, STK38, LMO2, PTPA, TXLNG, NEUROD4, DNAJC13, PTBP1, ITPR1, GGNBP2, PTP4A1, GART, HNRNPKP3, KIFBP,
LRRC31, ANKRD30BL, OSBPL11, ZNF850, OFD1, BTBD8, PRKAR1A, CCDC148, TMED8, LINC00587, EED, EEF1A1, FABP4, NOL10, SEPTIN3, SH3BP1, ASB13, SPATA32, RNF152, ATR, ZNF106, BOK, HAUS8, ACAP3, CIT,
NR0B1, NOS1, AVIL, ITGA4, HPRT1, GPT, PKNOX1, BTBD7, NAPEPLD, NEDD4L, BECN1, ADIPOR1P1, LOC286453, GADD45A, GUCA1C, KIF2C, TMCC1, CCT6A, TRIM69, TRIM64, SSH2, NLRP7, ARHGAP10, USP47, ZNF226,
ZNF224, PHTF2, TTC16, PDPK2P, SYCE1, HAUS3, SMAD2, LZTS3, GINS4, KIF3A, SNX14, DYRK3, SS18L2, MOCS1, LOC729305, TCFL5, NPLOC4, ERICH2, ZNF285, STON1, RAB17, GNPTAB, PSMC4, MAGI1, ZNF680,
CEP55, AHCYL2, DCUN1D1, GNB1, INTS8, ZNF410, NXT1, TMEM132C, SYT1, STXBP4, ZCCHC7, DNAH10, EPB41L2, PPP6R2, EID3, S100A13, KCNIP1, VPS33B, ZNHIT6, SETD1A, CKS1B, GLMN, KLF6, TMX3, KATNAL1,
MTRR, NBEA, BUB1, HSPA4L, DNAJC17, SYT16, EIF4E3, SCAPER, VPS37D, PRPS1L1, IFT20, SIRT1, EXPH5, TSNAXIP1, QARS, FHOD3, KNG1, PGCKA1, TRAPPC8, GTSF1L, DCDC2, LRRTM4, SLTM, DNAJA1, SELENON,
SULT6B1, FBXL3, CFAP53, PTK6, CADPS2, FBH1, SPRY1, ARIH2, RORB, HDAC3, SNX16, FAM227B, CARS2, MPDZ, SNX33, UTP14C, BLTP3B, FAM25A, PDCD5, KBTBD8, IFT52, PRC1, RPSAP56, SULT2B1, MMS19,
NFKB1, CAPG, ZNF677, DAZ1, ESRRA, CLIC3, NAV2, BTG1, LLGL2, BCORL1, LRRC42, RPS21, SNTG1, KLF15, ARHGEF38, MYO1E, ZNF714, OSBPL9, CUL9, PFKP, CINP, ABTB1, RGS1, CIB3, MAP2K1,
MYH9, PSMD2, PTPRG, ABCA13, TMED7-TICAM2, KIF6, GOPC, EIF4A2, RGS7, SENP1, MOAP1, SRP19, HAUS7, ACSL4, TSEN15, BCL2L11, ZNF138, YWHAQ, ARL2BPP3, CDKL3, ELMOD1, CMTR2, DTX1, HSP90AB6P, BFSP1,
RASGRF1, HERC2P2, MCFD2, EXOC7, PABPC1L2A, EID1, REX1BD, NR5A1, BTF3L4P2, PEDS1-UBE2V1, PASD1, MYL6, CTNNBL1, ANKRD30BP3, VAMP4, PDZRN4, SOCS4, ZNF841, PPAT, MRTFB, PRP4K, RPS2P12, LOC643605, MOB4, ZNF300,
SPRTN, C16orf96, GTPBP2, EIF3B, TUBA4B, UBXN7, CRACD, NUSAP1, SH3D19, RAB33B, BAP1, ZNF274, ZFAND4, PIP5K1C, CYTH2, NDUFS5, NBPF3, UBE2C, PPP2R5C, CAMTA2, KIR2DL3, GRK5, LPXN, WHAMM, ASB5,
FLG, SH3GLB1, SPRY4, VIPAS39, LMOD3, FBXL20, RPL36AP49, STAT2, MTPN, ATP2A2, HELZ, RPS6KB2, DNAL4, CSRP3, PPP3R2, VASH2, CAND1, IPO11, HERC5, NLGN1, IP6K2, RPS11P5, STARD5, MBP, HAUS1,
SPECC1, CFAP100, TRIM38, TNFAIP2, MAP4K4, RGN, RPL31P17, PRTFDC1, ARHGDIA, TCF21, SSX1, CDC42EP5, ISG15, YARS1, IRF2BP2, ZNF197, ALDH7A1, THNSL1, PDE11A, RGS10, NISCH, PYCR2, PLEKHG7, TBCD, GRWD1,
RABGGTB, PACSIN3, ACMSD, DYNC1I2, BEND6, SKA3, KCNA4, FRYL, RPLP0, RPLP1P7, USP18, SPRED3, QSOX2, PDE4B, KLHL26, NMRK1, TSG101, ZNF596, SNX21, RGPD4, CCDC197, ZSCAN29, DNAJC12, PIK3IP1, MFN1,
ANO1, LOC646836, THRB, NAA50, WDR89, RP9P, RAB5A, FILIP1L, MCM8, TUBA1B, MCRS1, RUNDC1, MAP3K2, KYAT3, TBC1D26, CLIC4, LOC728024, FAHD1, PKN3, PLAAT5, EFHB, ANTXRL, ANKRD50, PANK4, SNCAIP,
PFKFB2, RABL2B, CAB39L, MPI, ZNF687, PKIB, COPA, DGKQ, SH3GL1, LOC81691, C8orf76, UBA52, HTT, MAP2K4, CTAGE9, ZBTB38, RNF157, MAF1, DPH3, NCK2, ARHGAP44, TBC1D23, WDR6, KIF20A, MUM1,
GPR155, LOC440981, CDK6, PPIL2, L1TD1, HMGCS2, PRPSAP2, MYL2, POLR2B, ZNF300P1, LOC390282, CCDC40, SYCP2, CLVS2, ZNF521, TINAG, PRPS1, D2HGDH, AXDND1, ADD3, SPOUT1, MRPL1, IGSF22, RABGEF1, BAX,
DUSP6, DYNC2LI1, WASHC3, LOC653513, TRIM60, MYO9A, PTPN12, PSMC5, ATP6V1C2, NR1D2, LOC344382, NRBP2, CCDC30, ZNF761, DYSF, TTLL11, RIPPLY2, RABL2A, PPARG, DGCR8, PCYT2, MS4A4E, RND3, TEX2, CCDC170,
NOL11, ERI1, PLCG2, PM20D2, CASP10, PPP1R14C, USP25, MRE11, KPNA7, NARF, LRRK1, BLZF1, PDE4D, RPGRIP1, GLRX5, AHSA1, RCBTB1, SFN, PPL, PLCB4, DDX47, UBXN6, SMIM23, ZNF235, CASK,
TMEM86A, FGD1, ACOT9, PLEC, CIAPIN1, TRIM3, C19orf12, RALGPS2, TPRG1, RBAK, NIP7, PRDX2, LINC00907, PACSIN1, TMCO5A, PELO, FES, MYO7A, FAM177B, ICE2, MAGEA3, ZNF716, RMND1, NAA35, PDCL2,
SH2D4B, NTMT1, NOSTRIN, GFOD2, PITPNB, SYT11, OGFRL1, ZNF134, ZFC3H1, TSHZ1, GPN2, CNGB3, CDK15, DAPK1, ZNF112, TENT4A, CHP1, ENTREP1, RASSF3, PTN, WDR88, PPIAP22, LOC645177, AKTIP, RPL36A,
SHROOM4, DYRK4, CLASP2, PRKCH, ZNF350, RNF144A, ZNF473, KIF5A, LRCH4, MAP4, BABAM1, LDHB, AP3M1, PPP4C, ANKRD23, ACVR2B, GON4L, SRP68, GGPS1, RSPH10B, DTD1, ING1, LCMT1, INF2, TRMT13,
NDUFAF4, AP2B1, CCDC50, WDR47, GALM, ZNF236, VWA3A, DOP1A, RC3H2, CASP7, IQUB, CSRP1, VEPH1, PPIAL4G, IFFO1, SSC4D, GPD1, NHP2, S100A6, ARHGEF6, LOC441167, RANP1, DCAF17, NCF2, ENO1,
LOC644249, DEPDC4, ADPRHL1, EXOSC1, PIP4K2C, ZNF77, ATG10, ZFAT, ARMCX5-GPRASP2, JADE1, MROH9, CNKSR3, TMOD4, FARP1, RAPSN, TARS3, PPIG, PAXIP1, EPC2, DGKA, ZNF847P, MED4, ZNF527, LYN, ANKRD12,
ANKRA2, PTPN22, RPS27AP17, SAMD9L, PSMD6, PPP1R12C, STYXL1, GSDMD, TTBK2, SSB, BBS10, USP32, ABCA11P, GSE1, CALML3, ADH5P2, DARS1, PHYKPL, ZNF85, GMFB, KIF13A, PFDN5, FSD1, MAP3K7CL, MAGEE2,
ZNF256, LMOD1, ULK4, PIK3R3, NSUN7, NME7, PFN2, MAD1L1, ATCAY, MIOS, PELI1, ITPR2, PACSIN2, LBH, WDTC1, PRSS35, UBAC1, ODF2L, ZNF468, BTBD1, OBSCN, CFAP263, PKN1, WDFY2, AKNAD1,
CFAP47, SGK3, LYLDT1, USP9Y, PTPN2P1, ZMYND11, PTPRQ, NEDD1, ZNF506, ARHGAP30, KLHL36, CNTF, MID2, CUX1, ENAH, RBP1, NUTM2D, CENPH, CYP3A43, FSCN1, SRFBP1, C1S, RGL1, DNM1L, ZNF443,
EHMT1, RGL3, LRRFIP2, THUMPD3, XIRP2, ZNF182, SYT2, NTRK1, HPS1, ATG2B, SOCS6, SCAND3, NRBP1, ZNF658, FEZ1, CLEC4A, CLTB, DERA, APBB1IP, AFAP1, ALOXE3, DHX36, ALOX12, ZNF829, HPS3,
RPS12P22, PPP1R12B, GET3, HMGCL, PDCL3P2, FBXW11, CCDC146, SEPHS2, PALM2AKAP2, STXBP5, TMSB4XP4, SKIC3, VPS13D, SULT1C2, PHB1, LINC01118, PAFAH1B1, RGS17, PHF19, CUL1, ARHGAP5-AS1, ZFP14, RASA3, JPH2, ZNF782,
ACSM2A, LMO3, MIX23, EEF1A1P12, PCNX2, DNMBP, RIMOC1, GNAI1, TANK, SPAG1, GOLGA7, RAD23A, EMSY, LGALS12, PID1, SP2, HBD, HYI, DLG2, THOC7, RASGRP3, ZNF625, EEIG1, KIF9, PEBP1,
HSPB9, FAM184A, ZNF419, CPNE3, MAP3K8, RPL38, UTP6, CASP6, ANKRD36, FABP9, HYDIN, GMPR2, RCSD1, SUGT1P4-STRA6LP-CCDC180, KLHDC1, SLC23A2, ICA1, ACSS2, MED11, FBXO22, PCBP1, PREX1, POLB, MARK4, DENND4C,
ITCH, ZNF707, PM20D1, CALCOCO2, KCNAB1, TNS1, SIRT3, DBF4P1, LOC645626, RABGAP1L, ABCC13, EPRS1, BCL2L14, NAT8, MYBPC3, SIAH2, RPL7AP27, MCM9, NAA16, BIRC8, TRIP12, RNF170, POLE, RBMY1GP, ZNF644,
BRMS1L, C2orf42, PLXDC2, PPP2R3C, CLC, FDPSP7, SNRPA1, ZNF528, WWP2, HSBP1, CTNNAL1, CREB3L2, IDH1, ZNF701, CYP2E1, HMGXB4, TSC1, ACTR8, AKAP9, AP5M1, CCDC141, TTF1, STXBP3, RARS1, P4HB,
ATF7IP, CEP70, NXNL1, FRAT2, MARK3, ACAD10, CDC42EP3, LINC00330, NEB, MAGEC3, GSTT2, UBXN10, MAP1LC3B2, AP1M2, GET4, WDR11, OLFM3, TSC2, ZNF337, LOC403323, FOCAD, CADM3, NACC1, CAPN9, PUF60,
LIMA1, TBCB, PPARGC1A, OCM2, EIF2AK2, RPS12, WDR48, KANK1, ZNF44, RBKS, DPF3, IMPA2, TMEM247, HSPA12A, CHN2, ING5, AKAP5, STARD6, ZNF681, SMCR8, ZNF320, FRA10AC1, RBM26, PHYHIP, SPECC1L,
TRIM21, TIPIN, PARG, NUP54, CLEC4D, FAF1, RBMY2EP, ACTA2, MCF2, SLFN12L, SIKE1, ST8SIA6, GTPBP6, STAT6, SUPT6H, TRAF5, HAAO, NR1I3, PPIA, ALOX12B, EIF3I, APC2, ERC1, TMEM97, AGAP11,
UHMK1, ANKFY1, NLRC4, TUBB7P, CEP85, SYT14, PRKAA1, KLRC4, EPB41, BFAR, VPS16, SYCE3, PPP1R21, MCF2L2, MARS2, HBM, HEATR3, CIDEC, NLRP14, STX3, FAM20C, ARV1, FEZ2, ZBTB34, RAB42P1,
RAN, PALMD, LRRK2, RECQL5, KIF20B, BAK1P1, LRATD2, ZNF76, KIAA0586, NGB, SEPTIN5, INPP4B, RPS6KA6, CTNNB1, S100A7P3, SCYL2, DCAF8L1, ZNF181, PPP3CC, CHM, GARNL3, SOCS2, MAMDC4, FBXW2, CTBP2,
MYO1A, UBE2V1, MOV10L1, CAPN3, SEPTIN1, C9orf85, BTN3A3, GVINP1, LOC642692, HSP90AB5P, CFAP58, TRANK1, LRRC7, SMC3, ZNF875, AACS, NSMF, DRC2, RALGDS, FANCD2, RAP2C, DNAJC10, ADH5, MORN3, FAM171B,
WDR49, APTX, NKTR, OTULIN, MIA3, ALKBH8, RNF7, TMPPE, ZNF83, PABPC5, RFPL4AP1, CDC20B, ARPP21, AFAP1L1, SNX2, DTHD1, ZC2HC1A, ACAP1, ZNF431, RGS18, ELAC2, RAB40A, BCAT2, EMILIN3, TCTN1,
UBTD2, KANSL1L, RNF41, APOBEC2, TEX29, PTTG2, CHML, TFEC, RGS22, DYNC1H1, CIRSR, YWHAEP5, ARG1, LOC154872, FBXO11, ZNF804A, IL16, VAT1L, WDR59, TBC1D7, CWC22, ZFHX3, CCDC91, ERICH6B, NRP1,
GTF2IRD2B, SNX3, PPIH, VPS41, DDX19B, PTPN4, ZRANB3, BZW2, RMND5A, ARHGAP28, HPR, PRKAR1B, LOXL1, RPTN, DVL1, PMS2P2, ANKRD42, WDR3, PDZD11, ZNF570, ART3, ARPC4, FKBP9, TTC3, RASAL2,
G3BP1, ELF2P4, MYO5C, TBCA, MYO6, MALT1, MYO15B, TRIM13, RALB, KRT87P, IDO1, ARMCX7P, RIT2, ADH1A, SNX10, ATAD1, MCUB, SENP5, SDS, EIF2B1, RAB3D, SGCG, AKT1, NLRP9, CDC42SE2,
IFT25, RGS3, CEP120, LOC646804, CYFIP2, JMJD7-PLA2G4B, RRBP1, ZNF622, MYEF2, ZNF251, KRABD2, MAP2K5, MECR, BIRC3, HIPK4, EIF4EBP3, IL18, ZNF560, FABP6, LINC01587, ZNG1C, TTLL12, RNF168, ZNF169, ACOT2,
PMF1, FBXO25, MAPRE2, EPPK1, CTCFL, TDRKH, MAGI3, LZTR1, ZBTB40, MAPKAPK3, TNNT2, MYO1F, ASB1, RBM45, MOB3A, G2E3, ZFYVE26, DGKH, MAPKAPK5, SCGN, SPDL1, AANAT, CALM1, ZNF423, ARAP3,
KLHL31, OBI1, TRIM9, RALGAPA2, ARHGAP17, USP16, TNNI3K, RAPGEF2, MYO5B, LIMS2, RETREG1, ARPC5, DPYSL2, PYDC1, GCHFR, TPP2, GSKIP, ANKRD28, VCP, CDC42BPA, DOCK3, GOLGA5, LIN7A, FPGT, DSP,
EXOC2, AKR1B15, PDCD11, STIM2, NPL, CSPG4P5, PNO1, TRIM6, KNTC1, EIF1AX, MOSPD1, TARBP2, SETMAR, ZNF343, ARHGAP19, STAT5A, TTC33, IL18RAP, MPPED2, SSX3, FSD1L, RPL36AP7, NMT2, PABPC1L, PDZRN3,
MS4A14, ARMH4, CDC40, PIP5K1A, FGD6, CSAG1, PRELID2, OBP2B, MAPKAP1, MTUS1, KLHL40, NRK, DET1, HOMER2, ARR3, HACE1, MROH2B, PCM1, MAPK10, PIR, RASIP1, IGF2BP2, C12orf57, ZNF551, WASHC2C,
STAT3, ENO2, HBG2, TUBG2, C1orf21, ZBTB7C, ZNF726, ATP6V1G3, PRKACA, AGFG2, CDCA4, ZC3HC1, PCGF3, AASDH, CDR2, SPSB1, MKNK2, TSTD2, WDR26, ADH4, HNRNPD, YES1, MYO1D, SMCO1, SMS,
CFAP44, ANKRD13A, PGBD3, STAMBPL1, RILPL1, HNF4G, AXIN1, IKBKE, CIMIP6, GAS2L2, GCC1, ZNF836, PFAS, CYB5R4, TTLL3, ECT2, ZNF439, PCP4, LGALS8, VRK2, CLUH, WHAMMP3, RBPJ, RPL10L, SSNA1,
AKAP14, RAB37, LTO1, CMC1, PDCD10, KPNA6, LETM2, DPF2, MICU1, CRIP2, FAM81B, EIF5A2, NECAB3, LOC642381, CDKL1, SKAP2, PFKFB3, HEBP2, MYBPC1, UTP15, SLFNL1, BAG5, MAGEC2, NINL, ZNF365,
SOBP, RNF151, MYRIP, TRIM22, PYM1, IFIT5, DNAAF5, ZKSCAN8P1, PRIMPOL, RCN1, GIPC3, RPS6KA3, ATXN3, FHOD1, ZW10, RAC1, PTK2B, ARMC3, SPAG6, NOL4, BTBD9, S100P, PSMC3IP, SNRNP48, PTP4A3,
TPT1P6, C10orf120, S100A8, LOC440059, NDEL1, DNM3, PSMC1P9, PDE7A, TMSB15A, DDAH2, ACBD3, GPX4, DCAF12, KLHL9, CNNM3, ASPH, ZNF662, ERAP2, SENP2, S100A14, PAFAH1B2, NIT2, ZNF616, DBNL, ODAD1,
NUP88, CSRP2, CCT8P1, PLGRKT, SMTN, C9orf78, MLX, UCHL1, ZNF738, NLRP5, ZNF518B, NEK11, TNIP3, KLHL23, DNAJC27, FPGT-TNNI3K, PLEKHA8, NOL9, HDIP1, PLB1, CBS, IFIT1B, SNCB, CRNN, JAKMIP2,
OSBPL5, SGO1, STXBP6, VPS39, ZMYND12, EIF4A1, AK1, DUS4L, OPTN, NVL, PLEKHF1, ARID4B, ALOX15B, JAK1, ANKRD30A, ZNF709, WSB1, ZNG1B, RPA4, PHF11, PGM1, JPH1, LIMS1, AKAIN1, CEP63,
HERC2P3, KIF26B, NYAP1, SMAD3, SNAPC3, HNRNPA3P3, ZNF789, UNC45A, ZNF12, ASXL2, KPNA3, ABRACL, CABIN1, HDAC8, ZNF277, EXD1, RTL3, FAM186B, AP1B1, BCAT1, AKAP12, KLHL6, DAB2IP, NHLRC2, ZNF354B,
CASP2, NCOA2, BIRC5, FTL, SPMIP4, LMNTD1, ZNF484, PVALB, ARIH1, RBBP9, CLINT1, PPFIBP1, ZNF695, NR1I2, TRADD, MAGEA1, FBXO9, MARK1, DNAJC21, OAT, BTBD3, NIN, STKLD1, ASMT, ZBED8L,
SAT2, ACSM2B, SPRR1B, TUBB4A, CLIP3, FILIP1, GUCY1B1, PPP1R14D, FAHD2A, SPEN, ADGB, ERVK-6, HIC2, CSNK2B, ZNF552, EPB41L5, UFL1, KLHL29, RO60, NSF, SOX13, CNST, MALRD1, MOB1A, PRDX1,
DSN1, SNRPA, PREX2, ACTL7A, DAPP1, LPCAT1, RAB14, RACGAP1P1, INPP5B, STK11, CTAGE3P, CCDC3, RWDD2B, MINK1, NUDT4, TTC17, CCDC182, MYL4, EXOC5P1, ZBTB8OSP1, CEP152, FBXO2, NBPF10, CEP170B, ANO4,
PPIE, SPZ1, GPAM, FARP2, ARHGEF9, PRKAA2, VPS51, RAP2B, IPO7, CCSER2, ACTN2, RFC5, RPL5, ZNF292, RHOU, ITSN2, FLJ44635, ANXA6, PDE12, ATE1, BTBD6, TPT1, RRP8, WDFY4, ENOPH1,
HAUS5, PYHIN1, INPP5D, KPNA5, SSU72L6, MYO1C, METTL2B, MASTL, TAF9, SNN, XIAP, GSPT1, CALML6, RASAL1, NOD1, CMTM1, GSTO1, WDR75, VPS13B, STAG3L3, PPFIA1, RPS27P8, ASAP2, OXSR1, AP2A1,
INPP4A, RASA1, LAIR1, GBP6, COMMD3, CAMK4, ATP1A1, FBXO31, EIF2B2, RPS12P4, ACTL9, DRC10, GSAP, OTUD5, PLAAT4, MICAL1, TEKT1, BBS12, CACTIN-AS1, TSSK3, GTF2H5, DGKE, PDE1A, ZNF10, SARS1,
PCBP2, CFAP97, CNOT10, ARPP19, FKBP5, GAN, TPM1, ARCN1, KIF27, GRHL3, SEC23A, TPPP2, NAP1L4, CDCP1, FNBP1, ZNF713, TRIM39, ENOX1, SNX19P3, CFAP299, SDCBP2, ZSCAN31, KLF8, WDFY1, ATXN2,
CHKA, BSDC1, XPO5, TACC1, PHYHIPL, LINC01239, UBE2R2, MAPK8, LAP3, IQCK, IFT81, ACSS1, LOC390933, NLRP1, DDX10, SPMIP9, BAG2, ELMO1, EPC1, MAP4K1, ZNF585A, XPNPEP1, PRMT2, LOC645481, MINAR2,
PPP2R2D, C1QTNF1, DCTN3, TTC8, BEX5, AKR1C2, EHD3, SYT5, ZFYVE16, CSDE1, TARDBP, CAPN2, SNX32, UCHL3, DBR1, GFAP, ZNG1F, BEND7, NFASC, ZNF569, RAB23, RBX1, ZFP57, ACTR10, PPP2R2C,
CENPS, HOOK1, TTLL9, TRIM6-TRIM34, AP2M1, OTUD1, MAPK12, CEP350, CIMIP1, DNAJB14, NAA60, LDLRAP1, TWF2, WWOX, EML3, SMOC2, IKZF2, ZNF284, NCAPG2, DTWD1, SCGB1B2P, CWC25, DNM1, SHTN1, PPP3CA,
PUM2, EDF1, PARVG, DNAH17, EZR, CLPB, STAC3, TWF1, GFOD1, CETN1, IQCB1, RPS6KB1, DLEC1, NRDE2, BRINP1, CPSF4L, RGS12, RBP2, PMS2P1, RALGAPA1, COPS7A, YY2, NPEPPS, PSKH2, SIVA1,
CNKSR1, NECAB2, NAT1, MAEA, PDE1C, TUBE1, C1DP2, MAT2A, CDK5, DYNLL2, SPG21, PCYT1B, NET1, PTGES2, OSBPL3, RAPGEF4, NLRP3, NPIPB3, LDLRAD4, VSTM1, FARSB, DBI, SNU13, ZNF280B, RBM18,
HSPA4, RGS20, PDLIM7, KATNB1, RBM39, MYO3B, RRP15, HDX, CCNK, ACLY, GSDMB, BTK, PDE7B, SULT1A1, TTC19, PSD2, KPNB1, SNX31, FBXW7, HSFY2, ZNF773, ZNF143, PRKG1, HNRNPCL2, CCDC167,
TRIM17, KLHL20, CAPN10, MARF1, RPS6KA1, PRMT9, KRT81, BDP1, GABPB2, ZNF280C, NANOS2, CERK, CASP5, ABCB6, RENBP, ZNF121, RFTN1, PCMTD1, SUN3, CDK9, UBD, NMNAT3, PDE8A, SULT1C4, GREB1,
USP3, RUSC2, CFAP206, GAD2, PPP1CA, XRCC6, ORM1, SPCS2P2, PLK2, GOLGA6D, LOC391771, ZNF212, BRAP, BAG4, CDK11B, ZNF214, DMPK, CDK20, HSPA6, MCTP2, CACUL1, DIS3L2, NPRL2, SYNE3, RASA2,
PLEKHM1P1, RPS18P12, RGS9, SERPINB13, IQGAP1, PNP, CMYA5, UGP2, MYOF, HECTD3, SCRN3, EXOC4, GBP4, FABP7, TECPR2, SPRED1, ZBTB24, CEP104, PRKD3, ZNF705A, RLF, HSPA8, TNR, STYXL2, ZNF799,
RPP14, SASS6, GCH1, KARS1, FSCB, LOC441601, CYP19A1, TTC1, ANP32A, PLAA, DRC8, TRIM73, BCO1, GSR, RUSC1, DNAJC18, TRIM37, SKA1, SPRED2, TCP1, LOC646665, STON2, LIN7C, C6orf163, FBXL21P,
CHEK2, DNAH1, ZNF114, PNISR, ASH2L, SERPINB10, PBK, RBM12, EEF1D, NLRP4, RNF167, NLRP8, FLJ46284, PDZK1, PARD3B, KLHL38, PFKFB4, WDR20, TMEM126B, MYH6, CMAS, ZNF564, GSN, PITPNM1, ZNF710,
ZFYVE19, RBM4, SEPTIN9, CBL, KLC2, C1orf141, ZNF510, ABCB1, TASOR, PPP1R14B, SPG11, HCK, CCNL2, CREB3, NUDT13, CAMK1D, S100A10, RUFY1, ITPA, GRB2, DNAH11, ZNF746, MSH6, RRM2B, IL31RA,
SNAP91, ZNF839, FN3K, A1CF, ACTBL2, TRIM49B, ERC2, ANKH, CPNE7, RIN3, PHF24, CORT, LINC00924, ZFYVE1, PPP1R1A, NXF2, FAM32A, ZNF160, PLCH1, MDN1, ZNF23, SPRY2, STK39, GID8, C5orf34,
TRA2B, VAT1, CYLD, DFFB, YOD1, QTRT1, CAVIN1, FLG2, ZNF624, DCUN1D5, CAPN13, ADSS2, FYCO1, C2CD5, BANF1, UNC13B, DCDC1, POLH, ARPC5L, LZIC, ZBTB6, CAVIN4, GUCA1B, OPA1, MTG1,
NDRG2, EIF5B, ZNF408, SPRR3, DNTTIP1, ADAT2, SLFN11, ZNF432, RTF2, ACTB, RASD1, LINC01020, ACAD11, RAD21L1, CTH, USP33, ALAS2, IRGC, ZNF766, SPSB4, MAGOHB, TYW1B, INTS3, TTLL7, CWC27,
EEF1A1P5, ATP6V1G1, RAPGEF6, KLHL3, PCGF6, ZNF264, SPTLC2, PPP1R12A, CPEB4, ATXN3L, AFF3, ICE1, MLPH, ANXA8, NF1, FXR2, DNAH14, NGDN, UBE2H, CORO1C, DOCK8, HIVEP2, SMC6, ARAF, C10orf90,
PAIP2, KIF5C, NECTIN3, TRIM15, KRT4, TRIM27, DDX19A, SPAG17, CSNK1A1, DNAJB6, PDCL, ENPEP, GALK2, SNX6, ATP2B3, UBXN2A, AHCYL1, MBNL2, UTY, LTN1, EGLN3, PCBP3, STAT1, NASP, CFAP157,
LYST, THAP5, ZC4H2, UBE2Q1, RNF135, RPS6KA4, PSMC6, TRIM23, NEK10, CLIC4P1, NKAPD1, ZNF573, XYLB, STARD8, CENPO, NBPF12, ZNF578, AMY2B, RPS17P16, HSPD1P1, DNAAF19, MAP3K19, NCKAP1, RPL22P11, ACTN3,
PAK6, BUD23, UCHL5, ICE2P2, MYO5A, ESYT2, ATG13, NIPBL, ZNF559, TRIM43B, PIN4P1, METTL4, NLRP13, GBP3, TTI1, BTRC, CLTA, SPTBN1, NEDD8, POTEG, TDRD9, UNC13C, DYM, CDK11A, LRAT,
CFL1, MELK, EFCC1, CABLES1, TRIML1, ALG1L2, HTATIP2, IMPACT, ZNF534, ZRANB2, ZNF354C, RYR3, SGCZ, PRSS37, MIR99AHG, TARS2, PEX5, EIF4G2, MTARC2, RFC3, RAB13, KCTD19, BTN2A1, AP4S1, ANKEF1,
TTC7A, HFM1, IRAK1BP1, GRK2, RND2, CDC42P2, OCIAD2, ANKK1, LOC646745, SGK2, FLII, PAICS, SEL1L2, CFAP43, GLUL, SPTBN2, FGD2, MKNK1, DOCK6, TPM2, LOC644145, ZNF682, SRGAP2C, SMC2, TPD52,
CDK10, DST, TMT1A, FAM186A, MND1, LOC643997, ETNPPL, MYL12BP3, HAT1, MED17, ZNF582, GUF1, TPMTP1, DNAJB4, CCDC122, AR, HOMER1, BLMH, TM4SF19, KIDINS220, HK2, KLK6, TPK1, ZNF43, RNF216,
ZNF132, PIK3R1, DYNC2H1, APRT, MED10, IQSEC2, BUB3, ZNF34, HECTD2, AKAP7, HMGB3P30, TUBA4A, ALDH8A1, BRCC3, HNRNPA1P32, UBE2HP1, PNMA8A, ABCA10, IKBIP, PDE9A, SSX2, DNAH7, IRAK2, CAPN5, S100A7,
FRG1BP, C21orf91, AAMDC, PEAK1, SNX20, EFL1, ABI2, ARHGEF2, NUP37, ZNF562, TACC2, EEF1DP1, ZNF283, YWHAG, HBG1, STEEP1, HIPK3, LANCL3, ING4, EIF3J, AACSP1, IGHMBP2, SEH1L, NKX2-3, ZNF639,
DNPEP, CFL2, CCNDBP1, ZFP1, DTNBP1, DOCK5, MLST8, AHNAK, VPS54, ZNF222, NTAN1, EVL, C22orf46P, OTOA, PARPBP, DNAJA3, USP7, USP14, XXYLT1, ZNF626, ARHGAP26, LOC441347, NEMF, SYT9, NACC2,
COA7, MVP, CTNND1, DGKG, NT5DC3, ZSCAN20, KLF13, CCDC162P, SLFN5, ABI3BP, HKDC1, RABGAP1, SACS, RPS15P4, MCPH1, RFC4, CWF19L1, WDR62, PSMD5, MAP1A, FHL2, DDHD1, RANBP2, CDC14C, SEC14L2,
TMEFF1, TRIM45, SULT1A4, NRDC, SHOC1, CSNK1G1, IARS1, SYNPO2, HMSD, TNFRSF21, CARS1, RPS18, GEM, PGK1, C17orf78, OTUD6B, GSTO2, ZNF282, ASB9, MSANTD2, CNPY1, ABITRAM, PAFAH2, CEP295, SCYL1,
CNTN1, LRP2BP, WSB2, COQ8A, ATXN2L, RALYL, TTC7B, CUL4B, CSK, RAB3IP, GOLPH3, VPS26A, TRIO, SVIL, NBPF15, MTX2, LRRC40, PARP9, CTPS1, PADI6, CASP8AP2, GNAI2, XDH, AZIN2, SLC51B,
HSF2, HSF2BP, WWC2, CTDSP2, RGS4, CAMKK1, ZNF321P, IFT122, TDP2, CA2, USP4, CLXN, LYSMD4, KLHL10, AKAP17A, CDK2, NAIP, RCVRN, GALK1, GADD45B, HSP90AB3P, FAIM, ITGB1BP1, SASH1, SLX4,
NPR2, PPP6R3, UPP2, STAG2, DNAAF3, PHOSPHO2, TPM3P5, MICAL2, TRNAU1AP, RBM38, BAZ2B, CDKAL1, HBA1, NSD3, KCNIP2, POLI, CFAP61, LOC390846, RD3L, FAR1, SSMEM1, BMAL1, NANS, EXOC3, SNF8,
RAB11B, EML1, PTEN, LOC642236, ZYG11A, TRMT10B, RNF32, TMCO4, ZBTB26, ASPNAT, LOC441996, RBBP6, FAM86FP, ISOC1, LARP6, ADH5P4, ITGB1BP2, INMT, TIMP2, ZNF2, SAXO6, CCDC169-SOHLH2, GZMB, NSUN2, ZNF556,
WDHD1, ZFYVE21, EXOC5, RNF113A, RPLP2, JPT1, TULP4, NCOR1P1, PRDM7, PDCD4, CAMK1G, LOC253573, TRIM74, PDXDC1, TTC36, GSTCD, TRMT10A, METTL18, MAPK11, TBC1D28, CFAP251, PHF8, PAOX, RUNDC3A, TNS3,
AGBL1, TRAPPC10, NEK8, SYT7, SLC4A8, TXNRD1, RNF128, PPP2CB, CASP1, GOLGA2P11, TXNL1, GFER, BCOR, AIPL1, LAMB4, TSSK1B, CAMK2N1, SZRD1, CTNNA1, UBE2L6, LOC646227, COPS2, PREPL, DCUN1D2, RPLP1P5,
PRMT6, PGP, PLCB1, DCTN2, CAMK2A, ADCY9, PSMA8, DHFRP1, RUFY2, CCDC22, OSBPL8, GTSF1, SPA17, MYLIP, ZNF440, ATP11A, JPH3, CLHC1, DNA2, LGALS7, MAPRE3, ELMO3, USP9X, TTN, LOC100506422,
NEK2, STK38L, PPCS, CCDC90B, CYTH4, PHLPP1, TIAM2, MAGEA11, RAC2, CENPV, OTUB2, WRNIP1, PATJ, FLNC, BTF3P11, TTC5, PPP1R3F, CLIC5, PTPRR, CAMTA1, KHK, RPL10P9, SH3GL2, AKAP3, SCN1B,
LOC646358, AZI2, RPL12, TUBD1, RAB31, PGAM1P8, C5orf58, PTPN7, SOCS3, RBM22, DIXDC1, LNX2, CFLAR, CCNYL1, POTEM, ARRDC5, LZTS2, ANKRD2, RPS23P8, ASB2, ZNF808, ZBTB17, UROS, MFN2, USP48,
NAA15, NR5A2, DNAAF1, RAB8B, PDCD6IPP2, PDSS1, SH2D1A, DRG1, IFI44L, NAA20, SNX22, MYSM1, E4F1, BIN3, FKBP1B, USP35, ATP1B1, CFAP221, RPS8P10, RTCB, PSRC1, RASSF6, HNRNPU, ARHGEF3, SRCIN1,
SENP7, ZBTB35, SCFD2, CDK13, STK32A, RAP1B, MAGEA9, CHCHD2P8, OAZ3, LGALSL, CEP83, IPO5, ACYP2, PDS5A, MYO15A, ZNF630, SCNN1G, CARMIL1, LOC644436, CDK14, MYOM1, OSBP2, MAP4K5, ITK, ATP10B,
DUS3L, ZNF257, ZNF317, OGFOD2, ZNF781, GMFG, SAMD9, SCIMP, PTBP2, TBC1D9, MINAR1, ITPRID2, PSAPL1, SRP72, RBM3, KLHL28, ERICH5, ELAVL3, ATP2B2, SLK, FABP5P9, CTAGE10P, ARHGEF28, ASB6, ZNF674,
RSF1, PPP2R5A, UAP1L1, NEK7, LARP1BP1, YLPM1, XRN1, ABHD12B, IDI1, DOCK11, BACC1, HNRNPH3, VPS33A, VPS35L, GTF2H2B, AARS2, HSPA2, AOX1, SIPA1L3, CNOT6L, INTS11, NAA40, POPDC1, FRMPD2, LRRCC1,
WDCP, SECISBP2L, TEX30, POMP, CCNA1, DNAH5, SUGT1, ACP1, GCKR, RTP1, PRMT3, EIF1AD, GUCY1A1, NEK9, MTPAP, IL33, SULT1E1, GCK, ATP7A, MLKL, PRMT5, PREP, ZBTB21, LNPK, DEPTOR,
SDF4, RAB43, LINC00869, XRCC6P2, PDE6B, TJP3, ZC3H7A, RNF2, TRMT6, IRAK4, USP39, TNNC1, LOC646730, OAS2, LINS1, MRFAP1L1, DNAH3, LAMA2, RPE65, ALDH4A1, DBNDD1, TRPM3, KRT72, DSTN, DDX49,
C4orf36, FBXO6, OSBPL1A, PLEKHG5, BTG3, ZNF502, CENPU, ZNF493, HAUS4, MACROD2, STK33, ALOX5, LGSN, RABEPK, VPS26C, GOLGA8G, PSME1, PTCD2, ZFP69B, PPIL3, MAPRE1, SETD7, GPHN, CLIC1, PLAAT2,
HSPB7, TNPO1, NSL1, SPEF1, IQCH, CIBAR2, SRP9, CASP14, ANKAR, ECM2, BORCS7, ASCC3, NKIRAS2, ASZ1, TRIM61, BCRP3, ZNF415, CD40LG, FMNL3, EIF2AK4, TALDO1, CGNL1, BPGM, MTHFD1, PIK3C2G,
ARHGAP20, LOC138971, ZNF71, CANX, PRPF18, RNF5, SMTNL2, CDC16, SPART, MIPEP, POLK, TBC1D32, RBBP8NL, FMNL2, FRK, USP26, DIABLO, BNIP2, NR3C1, RORC, FAM149B1P1, TSR2, COPS3, NUP210, ZNF25,
ZNF430, GPD2, TEFM, GAS2L1, TRAPPC2, AP3D1, CALML4, BTG2, CUEDC1, CDK5RAP3, MPHOSPH6, OVOS2P, CSNK1G3, NT5C1B-RDH14, METTL21A, CFAP65, PDE2A, ARHGEF26, NBR1, CSGALNACT1, SNRK, ZBTB2, SNX1, GUCD1, PPA1,
HOOK2, NIF3L1, IFT46, PPM1B, HAGH, SMURF2, WASF3, ERMARD, ABCB4, ZNF253, SLF1, CCNL1, DYNC2I1, ZBBX, RNF19A, CDC27, ZNF780B, CCDC110, SAG, CHIC1, SRGAP3, MAGEA6, AKR1D1, TJP1, ACSBG2,
ZNF706, CUL4A, SIRT6, TSC22D3, ARL2BP, BST1, WAS, WASHC4, TMOD2, ARL5A, ZNF655, SEPSECS, DHRS4, CLEC10A, TTK, KTN1, CEP20, ANKRD36BP2, NME8, GEMIN6, SAT1, NT5C1B, PPP4R3A, NLRC3, GBP1,
LOC101930241, MARCHF5, GMPS, CEP290, ZNF177, HNRNPDL, SMIM8, AKT2, PTTG3P, ABLIM1, CCDC7, GSTA2, FNDC1, TMTC1, ZNF26, PEX5L, UBE2O, SMYD1, ACYP1, CABYR, RANBP3, ALDH1L1, MTFMT, SPRR1A, LOC392489,
PRKCI, CREB3L4, DONSON, BKGD, MIB2, ARHGAP29, CACNA1F, KCNIP3, CABP1, TUT7, GNL3L, OGFOD3, CCDC117, EIF1AY, NPHP3, LRRIQ4, VPS13A, CAMK2D, CAMK2G, ZNF324B, TRAF7, SSU72P1, ABI1, PTBP3, NTPCR,
YWHAH, MTHFD2, C6orf89, MAGEB16, TULP3, MTM1, FLJ43315, VNN1, PARVB, PHTF1, CDC42EP1, TRIM52, RCAN3, SHCBP1, MKLN1, GAS2, MTMR8, MYO18A, PSMD14, TRIM51HP, EPN3, KAT6B, ELOB, PPIAP28, DHX15,
SLCO1A2, EXOC3L2, FABP1, CERKL, SMIM15, MYL5, EIF3C, EEF2, HERC4, ACSBG1, CAPRIN1, INKA2, TOLLIP, TRIM8, GNB5, CARD11, TRAF2, FLOT2, CSPP1, IPO9, CRYGN, ZNF347, KRIT1, CASP9, RAB8A,
USP11, CSNK2A1, SERBP1, CKM, C1D, TDG, KLF7, LARP4, LOC342541, TADA2B, ARHGAP21, PTGR1, SERPINB4, NOL4L, HAUS6P1, TSSK4, ARMH1, ALDH3B1, CPNE9, SNRNP200, ALDH1A1, KDM2B, MYOM3, CRLF2, CDK5RAP2,
LOC653406, CSE1L, RAB26, CNBD2, MBNL3, CFAP54, CCDC150, ANKRD60, USP53, TPTE2P2, PPP2R5E, CPSF4, G0S2, RPSAP50, CNNM2, MLIP, TRIM43, LOC440292, BBOF1, INPP5A, SMU1, SHMT1, AKAP13, KRABD4, AK8,
PDE3A, RAD9B, DNAAF11, TIPE3, PWP1, GIPC1, ATP13A1, VIRMA, DRC1, EPB41L1, ATP6V1E2, KBTBD2, STAM, JAML, SPATS1, CCDC9B, STN1, DUT, FRMD7, NXPE4, HSP90B1, FTHL17, STMN2, ZC3H11D, SCARA3,
PHF21A, TFAP4, CCDC121, TARS1, MAP3K15, CCDC42, PTCH1, AFAP1L2, ACTRT2, CYRIB, GRB7, PNPLA2, JPH4, LRRC37A2, RPL31P57, RFFL, MIGA1, ATRAID, FIGNL1, TRIM11, GNB3, IGSF10, DPP10, ZBTB44, AKAP4,
RNF213, PRDM8, TIAL1, RAB24, SH3GL3, NEK3, SELENBP1, CARD14, NOTCH2NLA, ZNF155, UPB1, DCAKD, FLAD1, MMEL1, RAD23B, FERRY3, PPID, ANKRD6, DPYD, ESYT3, PIK3CD, SGSM2, RLBP1, TDRD1, SNX25,
PHPT1, DNAJA2, SYNCRIP, PPIP5K1, NCAPH2, RPL36AL, RAB5C, SERPINB5, AXIN2, NAF1, DNAJA4, FBXL2, PUM1, PNCK, OTUD4, RASA4, OTUD7A, BCL10, CCNJ, ZNF234, TPT1P9, ZNF189, SNTN, RPS3AP47, VPS37A,
TRIM63, LRBA, SARNP, ADH7, GOLGA2P9, RACGAP1, CHTF8, TUBB
